WAY-334331
Homo sapiens, Probes & Drugs

Targets (4):
- ATM (ATM serine/threonine kinase): biochemical pActivity 4.45
- NPC1 (NPC intracellular cholesterol transporter 1): biochemical pActivity 5.7
- RAB9A (RAB9A, member RAS oncogene family): biochemical pActivity 5.5
- RXFP1 (relaxin family peptide receptor 1): biochemical pActivity 4.55
